Trachypithecus johnii: curated Gene Ontology annotations
Source: UniProt-GOA
Evidence codes: ISS sequence or structural similarity

C-C chemokine receptor activity (molecular function, GO:0016493)
- CCR5 (C-C chemokine receptor type 5): enables, ISS

external side of plasma membrane (cellular component, GO:0009897)
- CCR5: located in, ISS

plasma membrane (cellular component, GO:0005886)
- CCR5: located in, ISS
